# prostate disease

Organism: Mus musculus
Source: Alliance of Genome Resources disease annotations
Further genes annotated only to more specific terms: 393
Evidence codes: IEA electronic annotation

Pathological processes involving the PROSTATE or its component tissues.

Associated genes (51):
- Acp3 (acid phosphatase 3): implicated via orthology, IEA based on ACP3 (Hsa)
- Acvr2a (activin receptor IIA): implicated via orthology, IEA based on ACVR2A (Hsa)
- Amacr (alpha-methylacyl-CoA racemase): marker via orthology, IEA based on AMACR (Hsa)
- Apex1 (apurinic/apyrimidinic endonuclease 1): marker via orthology, IEA based on APEX1 (Hsa) | implicated via orthology, IEA based on APEX1 (Hsa)
- Areg (amphiregulin): marker via orthology, IEA based on AREG (Hsa)
- Atm (ataxia telangiectasia mutated): marker via orthology, IEA based on ATM (Hsa)
- Aurka (aurora kinase A): marker via orthology, IEA based on AURKA (Hsa)
- Aurkb (aurora kinase B): marker via orthology, IEA based on AURKB (Hsa)
- Bsg (basigin): implicated via orthology, IEA based on BSG (Hsa)
- Btg2 (BTG anti-proliferation factor 2): marker via orthology, IEA based on BTG2 (Hsa)
- Carm1 (coactivator-associated arginine methyltransferase 1): marker via orthology, IEA based on CARM1 (Hsa)
- Cdk1 (cyclin dependent kinase 1): implicated via orthology, IEA based on CDK1 (Hsa)
- Cdkn1b (cyclin dependent kinase inhibitor 1B): marker via orthology, IEA based on CDKN1B (Hsa)
- Csf1r (colony stimulating factor 1 receptor): marker via orthology, IEA based on CSF1R (Hsa)
- Esr2 (estrogen receptor 2 (beta)): marker via orthology, IEA based on ESR2 (Hsa)
- Fgf6 (fibroblast growth factor 6): marker via orthology, IEA based on FGF6 (Hsa)
- Fgf8 (fibroblast growth factor 8): marker via orthology, IEA based on FGF8 (Hsa)
- Flt1 (FMS-like tyrosine kinase 1): marker via orthology, IEA based on FLT1 (Hsa)
- Fzd4 (frizzled class receptor 4): marker via orthology, IEA based on FZD4 (Hsa)
- Hdac1 (histone deacetylase 1): marker via orthology, IEA based on HDAC1 (Hsa)
- Igf1 (insulin-like growth factor 1): marker via orthology, IEA based on Igf1 (Rno)
- Insr (insulin receptor): marker via orthology, IEA based on INSR (Hsa)
- Jun (Jun proto-oncogene, AP-1 transcription factor subunit): marker via orthology, IEA based on JUN (Hsa) | implicated via orthology, IEA based on JUN (Hsa)
- Kat5 (K(lysine) acetyltransferase 5): marker via orthology, IEA based on KAT5 (Hsa)
- Mad1l1 (MAD1 mitotic arrest deficient 1-like 1): implicated via orthology, IEA based on MAD1L1 (Hsa)
- Manf (mesencephalic astrocyte-derived neurotrophic factor): implicated via orthology, IEA based on MANF (Hsa)
- Map2k4 (mitogen-activated protein kinase kinase 4): marker via orthology, IEA based on MAP2K4 (Hsa)
- Map2k6 (mitogen-activated protein kinase kinase 6): implicated via orthology, IEA based on MAP2K6 (Hsa)
- Map2k7 (mitogen-activated protein kinase kinase 7): marker via orthology, IEA based on MAP2K7 (Hsa)
- Map3k7 (mitogen-activated protein kinase kinase kinase 7): implicated via orthology, IEA based on MAP3K7 (Hsa)
- Phb1 (prohibitin 1): marker via orthology, IEA based on PHB1 (Hsa)
- Prss1 (serine protease 1 (trypsin 1)): marker via orthology, IEA based on PRSS2 (Hsa)
- Prss1l (serine protease 1 (trypsin 1) like): marker via orthology, IEA based on PRSS2 (Hsa)
- Prss2 (serine protease 2): marker via orthology, IEA based on PRSS2 (Hsa)
- Prss3 (serine protease 3): marker via orthology, IEA based on PRSS2 (Hsa)
- Prss3l (serine protease 3 like): marker via orthology, IEA based on PRSS2 (Hsa)
- Prss8 (serine protease 8 (prostasin)): marker via orthology, IEA based on PRSS8 (Hsa)
- Ptgs2 (prostaglandin-endoperoxide synthase 2): implicated via orthology, IEA based on PTGS2 (Hsa) | marker via orthology, IEA based on PTGS2 (Hsa)
- Rela (Rela proto-oncogene, NFKB subunit): marker via orthology, IEA based on RELA (Hsa)
- Rxra (retinoid X receptor alpha): marker via orthology, IEA based on Rxra (Rno)
- Serpinf1 (serine (or cysteine) peptidase inhibitor, clade F, member 1): implicated via orthology, IEA based on SERPINF1 (Hsa)
- Slc30a4 (solute carrier family 30 (zinc transporter), member 4): marker via orthology, IEA based on SLC30A4 (Hsa)
- Smad4 (SMAD family member 4): marker via orthology, IEA based on SMAD4 (Hsa)
- Sod2 (superoxide dismutase 2, mitochondrial): implicated via orthology, IEA based on SOD2 (Hsa)
- St14 (suppression of tumorigenicity 14 (colon carcinoma)): marker via orthology, IEA based on ST14 (Hsa)
- Timp4 (tissue inhibitor of metalloproteinase 4): marker via orthology, IEA based on TIMP4 (Hsa)
- Trp63 (transformation related protein 63): marker via orthology, IEA based on TP63 (Hsa)
- Try10 (trypsin 10): marker via orthology, IEA based on PRSS2 (Hsa)
- Try4 (trypsin 4): marker via orthology, IEA based on PRSS2 (Hsa)
- Try5 (trypsin 5): marker via orthology, IEA based on PRSS2 (Hsa)
- Wnt11 (WNT family member 11): marker via orthology, IEA based on WNT11 (Hsa)

Identifier: DOID:47
Synonyms: prostatic disease; prostatic diseases
Parent terms: is a male reproductive system disease
Child terms with annotated genes: prostatic hypertrophy (28); prostate calculus (1); prostatitis (11); Prostatic Neoplasms (411)
